RAB3C (Homo sapiens): relations recorded in MSigDB transcription factor motif sets

RAB3C has its expression controlled by GATA1; GATA2; GATA3; LMO2; MAZ; MYB; MYOG; NFIL3; NR3C1; POU3F2; REPIN1; RXRA.